Transcription factor: CHAMP1 (chromosome alignment maintaining phosphoprotein 1)
Species: Homo sapiens
Database: ChEA3 tissue library, other lower GI
Content: genes co-expressed with the factor in samples of this tissue

Co-expressed genes (300):
GID4, EDA2R, RP11-598P20.3, STS, C21orf140, SEPTIN11, MINAR1, MOSPD1, LPCAT2, XPOT, ZNF281, ZMAT3, TRIM5, PHTF2, TFAP2C, SRP68P3, RECK, NBEAP1, TEAD1, WNT5A, PRRX1, MED1, MMGT1, RP11-111F5.2, LOX,
ANTXR1, PDE7B, AC012065.5, PATE2, NALF1, NR2F2, DSTNP1, ACER2, RPRD2, SLC2A10, SOCS5, ZKSCAN8, MBTPS2, SYNJ1, RP11-730A19.9, KPNA3, ALDH1L2, TIGAR, C11orf87, SPATA31H1, B4GALNT1, CNNM1, RP5-1142J19.2, FAP, GJA3,
WASF3, MAP1LC3B, FAM171B, NT5E, PPM1AP1, PCDHGA11, STC2, LYARP1, MTND4P14, NIPAL2, SPOCK1, ACVR1, SLAIN2, SYPL2, HOXD10, LIMS1, MAPK1IP1L, LAMA1, SPOCD1, RHBDD1, TSLIG3A, COX7CP1, RAB23, RBM24, CDK19,
TPBG, GSK3B, LRP12, ELOVL5, ITGAV, FRMD6, AC011290.5, PCDHGA7, SLC25A30, ASAP1, CTA-253N17.1, KCND2, CUL4B, SH2D5, MKX, PCYOX1, CTD-2224J9.8, MBNL2, USP44, SERINC4, SNAI2, ZNF449, PCDHGA9, PRRG1, S1PR3,
RP11-339B21.8, ZSWIM6, LTBP2, KIFBP, SPMIP4, RIMOC1, VANGL1, FKTN, C5orf22, SETD7, RP11-686D22.3, VAX2, TRIM6, MTMR2, ACTRT3, OPN3, OSTM1, RABL3, RP11-114F3.5, FNDC3A, FMN2, UBQLN2, ERMP1, CLIC4, UBLCP1,
ZNF561, DUX4, TNRC6A, KIF26B, RP11-529A4.7, CTD-2165H16.3, RND3, CTD-2010I16.1, TMEM267, DCBLD2, DSEL, SLC7A11, AMMECR1, LRCH2, GTF3C4, ZSWIM5P1, CAP2, OXTR, RAI14, FKBP14, PCDHGB1, PCDHGB7, SERTAD2, TWSG1, MSANTD3,
DIRC1, HCN2, RP5-878I13.2, LATS2, SERINC3, IRX2, KLF17P2, GNAQ, PWWP3B, PGRMC2, NETO1, ATMIN, PLPPR4, RP11-244H3.4, AC005154.8, ELOVL4, TMEM263, CYP2F2P, ULK2, VKORC1L1, LIX1L, TMEM26, SPART, TMEM39A, SCN8A,
UBE2G1, BACE1, MARCKS, LYPD6, DYRK3, PCDHGB5, GABRB3, PRRC1, OPN1SW, SEC63, PTPN14, MYNN, HELQ, PCDHGB2, PLBD2, CALU, RWDD2A, MORF4L2, FRS2, MOSPD2, SPIRE1, GPNMB, RAB12, PXK, DRAM1,
ADRA1D, KCNK2, FBXL7, KPNA1, MTERF3, RP11-468H14.1, DDR2, DCTN4, GOLGA7, SPATA18, RP11-269G24.7, FYTTD1, C14orf132, CALM2P2, TNFSF4, PDGFC, PCDHGA2, RP11-72M10.4, SNRPGP15, PDC, ZNF684, ANGPT1, TPP1, NID1, ZFP69B,
FBXL17, TMEM185B, BAG2, TNFRSF19, TMTC1, DPY19L2P5, HTR1B, GPR137B, FERP1, HTR2B, LRP11, MINPP1, PCDHGA12, SLC25A36P1, PAFAH1B2, SSR1, PHKA1, LOXL2, MAMLD1, F2R, VGLL3, CD109, CDH10, C5orf63, TIMP2,
GS1-184P14.2, RHOQ, FGF7, UBXN2B, LAMP2, WDFY1, OGFRL1, ADAM9, RNF182, PEX3, ULBP2, RP4-614C10.1, PCDHGA4, THAP10, WNK1, ZNF285BP, AC008522.1, TSPYL4, TRAPPC6B, FAM106C, CDK2AP1, FIGN, TRPC1, PPP1R8, LPAR1,
FOXL2NB, DIPK1A, RYBP, FCF1P2, SLC39A6, POLR2M, ZNF365, ZNF697, INTS8, ATP6V1G1P7, CTBS, AC016753.1, VAT1L, EFCAB14, B3GLCT, RRM2B, RP11-410L14.1, LLNLR-285B5.1, CH17-164J11.1, MCMDC2, VN1R81P, TRIM37, CD274, CTAGE7P, CATSPERH
